Organism: Drosophila melanogaster
Source: Alliance of Genome Resources curated wild-type expression (part 5 of 5)

Genes expressed here, continued:
- Lar: (embryonic stage 16, immunohistochemistry) PMID:1657402; (embryonic stage 15, immunohistochemistry) PMID:1657402; 5 more
- CG6178: (embryonic stage 16, RNA in situ); (embryonic stage 14, RNA in situ); 2 more
- jeb: (embryonic stage 16, RNA in situ) PMID:11701128
- Rpt6: (embryonic stage 13, RNA in situ); (embryonic stage 15, RNA in situ); 2 more
- nmo (nemo): (embryonic stage 15, RNA in situ); (wandering third instar larval stage, in situ reporter); 4 more
- Drgx: (embryonic stage 14, RNA in situ); (embryonic stage 16, RNA in situ); 2 more
- CG9992: (embryonic stage 16, RNA in situ); (embryonic stage 15, RNA in situ); 2 more
- Actn: (embryonic stage 13, RNA in situ); (embryonic stage 15, RNA in situ); 2 more
- fd59A: (embryonic stage 13, RNA in situ); (embryonic stage 15, RNA in situ); 2 more
- emb: (embryonic stage, immunohistochemistry) PMID:10924475; (embryonic stage 15, RNA in situ) PMID:10924475
- msl-2: (embryonic stage 14, RNA in situ); (embryonic stage 13, RNA in situ); 2 more
- Cpsf6: (embryonic stage 16, RNA in situ); (embryonic stage 15, RNA in situ); 2 more
- Mnt: (embryonic stage 14, RNA in situ); (embryonic stage 15, RNA in situ); 2 more
- gro: (embryonic stage 15, RNA in situ); (embryonic stage 16, RNA in situ); 2 more
- ND-75: (embryonic stage 13, RNA in situ); (embryonic stage 15, RNA in situ); 2 more
- TfAP-2: (embryonic stage 15, RNA in situ); (embryonic stage 12, RNA in situ) PMID:9867351; 4 more
- qtc: (embryonic stage 15, RNA in situ); (embryonic stage 13, RNA in situ); 2 more
- Hs3st-A: (embryonic stage 16, RNA in situ); (embryonic stage 13, RNA in situ); 2 more
- Dap160: (embryonic stage 16, RNA in situ); (embryonic stage 15, RNA in situ); 2 more
- Rpn11 (Regulatory particle non-ATPase 11): (embryonic stage 15, RNA in situ); (embryonic stage 14, RNA in situ); 2 more
- Spec2: (embryonic stage 14, RNA in situ); (embryonic stage 16, RNA in situ); 2 more
- pbl (pebble): (embryonic stage 16, immunohistochemistry) PMID:10640710; (embryonic stage 12, RNA in situ) PMID:10640710
- Rab14: (third instar larval stage, in situ reporter) PMID:22000105
- CG10413: (embryonic stage 15, RNA in situ); (embryonic stage 13, RNA in situ); 2 more
- Pfdn1: (embryonic stage 15, RNA in situ); (embryonic stage 16, RNA in situ); 2 more
- ncd: (embryonic stage 13, RNA in situ); (embryonic stage 16, RNA in situ); 2 more
- Drice: (embryonic stage 13, RNA in situ); (embryonic stage 15, RNA in situ); 2 more
- spri: (embryonic stage 16, RNA in situ) PMID:11231087; (embryonic stage 17, RNA in situ) PMID:11231087; 3 more
- egl: (embryonic stage 16, RNA in situ); (embryonic stage 14, RNA in situ); 2 more
- nito: (embryonic stage 16, RNA in situ) PMID:25040100
- lncRNA:CR43857: (wandering third instar larval stage, in situ reporter)
- Cdk7: (embryonic stage 15, RNA in situ); (embryonic stage 16, RNA in situ); 2 more
- stj: (third instar larval stage, in situ reporter) PMID:18391075; (embryonic stage 16, RNA in situ) PMID:18391075; 1 more
- CG7369 (uncharacterized protein): (embryonic stage 16, RNA in situ); (embryonic stage 15, RNA in situ); 2 more
- CG2021: (wandering third instar larval stage, in situ reporter)
- Cbp53E: (embryonic stage 16, RNA in situ); (embryonic stage 15, RNA in situ); 2 more
- Bin1: (embryonic stage 13, RNA in situ); (embryonic stage 16, RNA in situ); 2 more
- sls: (embryonic stage 16, RNA in situ); (embryonic stage 15, RNA in situ); 2 more
- CRMP (Collapsin Response Mediator Protein): (embryonic stage 13, RNA in situ); (embryonic stage 14, RNA in situ); 2 more
- Fas1: (embryonic stage 13, transcript expression) PMID:1545245; (embryonic stage 14, RNA in situ) PMID:1545245; 4 more
- melt: (embryonic stage 16, RNA in situ); (embryonic stage 13, RNA in situ); 2 more
- GILT1: (wandering third instar larval stage, in situ reporter)
- dimm: (embryonic stage 17, RNA in situ) PMID:21885285; (embryonic stage 15, RNA in situ); 7 more
- Mcm7: (embryonic stage 15, RNA in situ); (embryonic stage 14, RNA in situ); 2 more
- Nep4: (embryonic stage 14, RNA in situ); (embryonic stage 13, RNA in situ); 2 more
- lbl: (embryonic stage 14, RT-PCR) PMID:8099053; (embryonic stage 13, RT-PCR) PMID:8099053; 7 more
- E2f1: (embryonic stage 13, RNA in situ); (embryonic stage 15, RNA in situ); 3 more
- CG33557: (embryonic stage 13, immunohistochemistry) PMID:11404084; (embryonic stage 14, immunohistochemistry) PMID:11404084; 7 more
- CG7149: (wandering third instar larval stage, in situ reporter)
- aln: (embryonic stage 13, RNA in situ); (embryonic stage 15, RNA in situ); 2 more
- Psi: (embryonic stage 14, RNA in situ); (embryonic stage 15, RNA in situ); 2 more
- Taf1: (embryonic stage 13, RNA in situ); (embryonic stage 15, RNA in situ); 2 more
- Tdc2: (third instar larval stage, in situ reporter) PMID:24752702
- sqz: (wandering third instar larval stage, in situ reporter) PMID:22174086; (embryonic stage 14, RNA in situ); 3 more
- RtGEF: (embryonic stage 12, RNA in situ) PMID:9073073; (embryonic stage 15, RNA in situ) PMID:9073073; 2 more
- Aplip1: (embryonic stage 16, RNA in situ); (embryonic stage 15, RNA in situ); 2 more
- CG18766: (embryonic stage 13, RNA in situ); (embryonic stage 14, RNA in situ); 2 more
- l(3)B12-3-31: (embryonic stage 12, in situ reporter) PMID:28305845; (embryonic stage 13, in situ reporter) PMID:28305845; 5 more
- CG2906: (embryonic stage 16, RNA in situ); (embryonic stage 14, RNA in situ); 2 more
- dve: (embryonic stage 13, RNA in situ); (embryonic stage 14, RNA in situ); 3 more
- dnk: (embryonic stage 13, RNA in situ); (embryonic stage 16, RNA in situ); 2 more
- CG42342: (embryonic stage 16, RNA in situ); (embryonic stage 15, RNA in situ); 2 more
- Chi: (embryonic stage 15, RNA in situ); (embryonic stage 14, RNA in situ); 2 more
- Ilp7 (Insulin-like peptide 7): (third instar larval stage, RNA in situ) PMID:11250149; (larval stage, RNA in situ) PMID:18803813
- CG44838: (embryonic stage 16, RNA in situ); (embryonic stage 13, RNA in situ); 2 more
- Usp12-46: (embryonic stage 16, RNA in situ); (embryonic stage 13, RNA in situ); 2 more
- Adat1: (embryonic stage 14, RNA in situ) PMID:10629039; (embryonic stage 16, RNA in situ) PMID:10629039; 3 more
- CG31650: (embryonic stage 16, RNA in situ); (embryonic stage 13, RNA in situ); 2 more
- Klp67A: (embryonic stage 14, RNA in situ); (embryonic stage 13, RNA in situ); 2 more
- CG13287: (embryonic stage 13, RNA in situ); (embryonic stage 14, RNA in situ); 2 more
- PNPase: (wandering third instar larval stage, in situ reporter)
- how: (embryonic stage, in situ reporter) PMID:28305845
- Dop2R: (third instar larval stage, immunohistochemistry) PMID:17443795
- Nmdar1 (NMDA receptor 1): (embryonic stage 15, RNA in situ); (embryonic stage 13, RNA in situ); 2 more
- Rtel1: (embryonic stage 16, RNA in situ); (embryonic stage 13, RNA in situ); 2 more
- CG4230: (embryonic stage 13, RNA in situ); (embryonic stage 16, RNA in situ); 2 more
- smid: (embryonic stage 13, RNA in situ); (embryonic stage 15, RNA in situ); 2 more
- tim: (embryonic stage 14, RNA in situ); (embryonic stage 14, immunohistochemistry) PMID:20558325; 8 more
- unc-13: (third instar larval stage, immunohistochemistry) PMID:12532395
- C15: (embryonic stage 16, RNA in situ); (embryonic stage 14, RNA in situ); 2 more
- scra: (embryonic stage 15, RNA in situ); (embryonic stage 13, RNA in situ); 2 more
- GAA1: (embryonic stage 13, RNA in situ); (embryonic stage 15, RNA in situ); 2 more
- exd: (embryonic stage 15, RNA in situ); (embryonic stage 16, RNA in situ); 2 more
- CCHa2: (third instar larval stage, immunohistochemistry) PMID:24098432
- elav: (third instar larval stage, RNA in situ) PMID:3127258; (third instar larval stage, in situ reporter) PMID:21146517; 2 more
- Ip6k: (embryonic stage 14, RNA in situ); (embryonic stage 15, RNA in situ); 3 more
- CG17385: (embryonic stage 15, RNA in situ); (embryonic stage 13, RNA in situ); 2 more
- Myb (Myb oncogene-like): (third instar larval stage, RNA in situ) PMID:8943042
- CG5913: (embryonic stage 16, RNA in situ); (embryonic stage 15, RNA in situ); 2 more
- Ubc2: (embryonic stage 13, RNA in situ); (embryonic stage 14, RNA in situ); 2 more
- Proc: (third instar larval stage, RNA in situ) PMID:14750150; (third instar larval stage, immunohistochemistry) PMID:14750150; 4 more
- Nnf1a: (embryonic stage 13, RNA in situ); (embryonic stage 15, RNA in situ); 3 more
- wrapper: (embryonic stage 16, RNA in situ); (embryonic stage 15, RNA in situ); 3 more
- ben: (embryonic stage 15, RNA in situ); (embryonic stage 16, RNA in situ); 3 more
- Psa: (embryonic stage 15, RNA in situ); (embryonic stage 14, RNA in situ); 2 more
- mir-10: (embryonic stage 16, RNA in situ) PMID:22393361; (embryonic stage 15, RNA in situ) PMID:22393361; 2 more
- p120ctn: (embryonic stage 16, RNA in situ); (embryonic stage 14, RNA in situ); 2 more
- CG6329: (embryonic stage 13, RNA in situ); (embryonic stage 15, RNA in situ); 2 more
- Snx1: (embryonic stage 16, RNA in situ); (embryonic stage 14, RNA in situ); 2 more
- Moca-cyp: (embryonic stage 16, RNA in situ); (embryonic stage 13, RNA in situ); 7 more
- Rcc1: (embryonic stage 14, RNA in situ); (embryonic stage 15, RNA in situ); 2 more
- run: (embryonic stage 14, RNA in situ); (embryonic stage 16, RNA in situ); 2 more
- speck: (embryonic stage, RNA in situ) PMID:8901578; (embryonic stage 13, RNA in situ); 3 more
- Gprk2: (wandering third instar larval stage, in situ reporter)
- bin3: (wandering third instar larval stage, in situ reporter); (embryonic stage 16, RNA in situ); 3 more
- C1GalTA: (embryonic stage 16, RNA in situ); (embryonic stage 16, RNA in situ) PMID:18985719; 4 more
- trx: (embryonic stage 13, RNA in situ); (embryonic stage 15, RNA in situ); 5 more
- wgn: (embryonic stage 16, RNA in situ) PMID:12894227; (embryonic stage 15, RNA in situ) PMID:12894227
- PpD5: (embryonic stage 16, RNA in situ); (embryonic stage 15, RNA in situ); 2 more
- Cpsf73: (embryonic stage 16, RNA in situ); (embryonic stage 15, RNA in situ); 2 more
- igl: (embryonic stage 16, RNA in situ); (embryonic stage 14, RNA in situ); 2 more
- CG11560: (embryonic stage 13, RNA in situ); (embryonic stage 15, RNA in situ); 2 more
- RabX5: (third instar larval stage, in situ reporter) PMID:22844416
- l(3)A6-3-56: (embryonic stage 15, in situ reporter) PMID:28305845; (embryonic stage 16, in situ reporter) PMID:28305845; 1 more
- RPA3: (late third instar larval stage, immunohistochemistry) PMID:23407946
- schlank: (embryonic stage 12, immunohistochemistry) PMID:21907829; (embryonic stage 14, immunohistochemistry) PMID:21907829; 10 more
- mir-2c: (embryonic stage 13, RNA in situ) PMID:16330759
- skl (sickle): (embryonic stage 15, RNA in situ); (embryonic stage 16, RNA in situ) PMID:11818064; 7 more
- MAGE: (embryonic stage 16, RNA in situ); (embryonic stage 14, RNA in situ); 2 more
- faf: (embryonic stage 16, RNA in situ); (embryonic stage 14, RNA in situ); 2 more
- Arc1: (adult stage, immunohistochemistry) PMID:17707655; (third instar larval stage, immunohistochemistry) PMID:17707655
- Gat: (third instar larval stage, immunohistochemistry) PMID:25033182; (embryonic stage 16, RNA in situ); 3 more
- vimar: (embryonic stage 13, RNA in situ); (embryonic stage 14, RNA in situ); 2 more
- dpr6: (third instar larval stage, in situ reporter) PMID:26687361
- mub: (embryonic stage 16, RNA in situ); (embryonic stage 14, RNA in situ); 2 more
- G9a: (third instar larval stage, immunohistochemistry) PMID:21245904
- Wnt5: (embryonic stage 14, RNA in situ) PMID:18539923; (embryonic stage 12, immunohistochemistry) PMID:15282154; 2 more
- Ilp6: (first instar larval stage, RT-PCR) PMID:21183078
- CG10132: (embryonic stage 14, RNA in situ); (embryonic stage 15, RNA in situ); 2 more
- mir-13b-2: (embryonic stage 13, RNA in situ) PMID:16330759
- Rbp6: (third instar larval stage, RNA in situ) PMID:23209605; (embryonic stage 14, RNA in situ); 3 more
- CG3430: (embryonic stage 15, RNA in situ); (embryonic stage 13, RNA in situ); 2 more
- Gbeta5: (embryonic stage 16, RNA in situ); (embryonic stage 14, RNA in situ); 2 more
- Cadps: (embryonic stage 15, RNA in situ); (embryonic stage 13, RNA in situ); 2 more
- MED21 (Mediator complex subunit 21): (embryonic stage 14, RNA in situ); (embryonic stage 15, RNA in situ); 2 more
- Galphai: (embryonic stage 16, RNA in situ); (embryonic stage 15, RNA in situ); 2 more
- CG15236: (embryonic stage 14, RNA in situ); (embryonic stage 13, RNA in situ); 2 more
- Mink: (embryonic stage 15, RNA in situ); (embryonic stage 13, RNA in situ); 2 more
- gb: (embryonic stage 14, RNA in situ); (embryonic stage 16, RNA in situ); 2 more
- Rbpn-5: (embryonic stage 14, RNA in situ); (embryonic stage 15, RNA in situ); 2 more
- AhcyL1: (embryonic stage 14, RNA in situ); (embryonic stage 16, RNA in situ); 2 more
- CG8298: (embryonic stage 16, RNA in situ); (embryonic stage 15, RNA in situ); 2 more
- nAChRbeta1: (embryonic stage 15, RNA in situ) PMID:2624744; (embryonic stage 13, RNA in situ) PMID:2624744; 4 more
- Polr2G: (embryonic stage 16, RNA in situ); (embryonic stage 14, RNA in situ); 2 more
- vig: (wandering third instar larval stage, in situ reporter)
- CG32486: (embryonic stage 15, RNA in situ); (embryonic stage 16, RNA in situ); 2 more
- kis: (third instar larval stage, immunohistochemistry) PMID:25412171; (wandering third instar larval stage, in situ reporter)
- Sh: (wandering third instar larval stage, immunohistochemistry) PMID:12354297
- vg: (embryonic stage 15, RNA in situ); (embryonic stage 16, RNA in situ); 9 more
- galectin: (embryonic stage 13, RNA in situ); (embryonic stage 14, RNA in situ); 2 more
- Mlf: (embryonic stage 13, RNA in situ); (embryonic stage 14, RNA in situ); 2 more
- Dsp1: (embryonic stage 16, RNA in situ); (embryonic stage 16, RNA in situ) PMID:9883584; 4 more
- lig: (late third instar larval stage, in situ reporter) PMID:14668197; (late third instar larval stage, immunohistochemistry) PMID:14668197
- Adh: (embryonic stage 13, RNA in situ); (embryonic stage 14, RNA in situ); 2 more
- CG34155: (embryonic stage 14, RNA in situ); (embryonic stage 13, RNA in situ); 2 more
- DIP2: (embryonic stage 13, RNA in situ) PMID:12137943; (embryonic stage 12, RNA in situ) PMID:12137943; 1 more
- wac: (embryonic stage 16, RNA in situ); (embryonic stage 13, RNA in situ); 2 more
- Lk: (third instar larval stage, in situ reporter) PMID:19941006; (third instar larval stage, immunohistochemistry) PMID:19941006
- mei-W68 (meiotic W68): (wandering third instar larval stage, in situ reporter)
- SPR: (adult stage, immunohistochemistry) PMID:18066048
- CG7900: (wandering third instar larval stage, in situ reporter)
- Rab1: (third instar larval stage, in situ reporter) PMID:22000105
- CG6766: (embryonic stage 14, RNA in situ); (embryonic stage 13, RNA in situ); 2 more
- Gcn2: (embryonic stage 17, northern) PMID:9139706; (embryonic stage 15, northern) PMID:9139706; 3 more
- CG6693: (embryonic stage 14, RNA in situ); (embryonic stage 16, RNA in situ); 2 more
- Caf1-55: (embryonic stage 16, RNA in situ); (embryonic stage 15, RNA in situ); 2 more
- glo: (embryonic stage 16, RNA in situ); (embryonic stage 15, RNA in situ); 2 more
- msps: (embryonic stage 14, RNA in situ); (embryonic stage 16, RNA in situ); 2 more
- ftz: (embryonic stage 16, RNA in situ); (embryonic stage 14, in situ reporter) PMID:9310320; 17 more
- Nct: (embryonic stage 15, RNA in situ); (embryonic stage 13, RNA in situ); 2 more
- chic: (embryonic stage 16, western) PMID:7600952
- Arp5: (embryonic stage 14, RNA in situ); (embryonic stage 16, RNA in situ); 2 more
- Sox102F: (embryonic stage 15, RNA in situ); (embryonic stage 17, RNA in situ) PMID:11731252; 4 more
- X11L: (embryonic stage 17, RNA in situ) PMID:23658195; (embryonic stage 16, RNA in situ) PMID:23658195
- CG8142: (embryonic stage 15, RNA in situ); (embryonic stage 14, RNA in situ); 2 more
- REPTOR-BP (REPTOR-binding partner): (embryonic stage 14, RNA in situ); (embryonic stage 13, RNA in situ); 2 more
- CG31221: (embryonic stage 13, RNA in situ); (embryonic stage 16, RNA in situ); 2 more
- Eaat1: (first instar larval stage, in situ reporter) PMID:20980602; (third instar larval stage, RNA in situ) PMID:9989583; 2 more
- Su(var)2-10: (embryonic stage 13, RNA in situ); (embryonic stage 16, RNA in situ); 2 more
- SC35: (embryonic stage 13, RNA in situ); (embryonic stage 14, RNA in situ); 2 more
- Dph1: (embryonic stage 13, RNA in situ); (embryonic stage 16, RNA in situ); 2 more
- atl: (third instar larval stage, immunohistochemistry) PMID:17030474
- CG15118: (embryonic stage 16, RNA in situ); (embryonic stage 13, RNA in situ); 2 more
- CG11076: (embryonic stage 14, RNA in situ); (embryonic stage 13, RNA in situ); 2 more
- SmD1: (embryonic stage 16, RNA in situ); (embryonic stage 15, RNA in situ); 2 more
- Ibf2: (embryonic stage 15, RNA in situ); (embryonic stage 13, RNA in situ); 2 more
- Fkbp39: (embryonic stage 16, RNA in situ); (embryonic stage 13, RNA in situ); 2 more
- RnrL: (embryonic stage 16, RNA in situ); (embryonic stage 13, RNA in situ); 2 more
- hng3: (wandering third instar larval stage, in situ reporter)
- CG11444: (embryonic stage 16, RNA in situ); (embryonic stage 15, RNA in situ); 2 more
- Orct2: (embryonic stage 14, RNA in situ); (embryonic stage 13, RNA in situ); 2 more
- CG4820: (embryonic stage 15, RNA in situ); (embryonic stage 16, RNA in situ); 2 more
- eIF3e (eukaryotic translation initiation factor 3 subunit e): (embryonic stage 14, RNA in situ); (embryonic stage 15, RNA in situ); 2 more
- mnb: (embryonic stage, RNA in situ) PMID:7857639
- l(1)sc: (embryonic stage 15, RNA in situ); (embryonic stage 14, RNA in situ); 2 more
- CG45075: (embryonic stage 14, RNA in situ); (embryonic stage 15, RNA in situ); 2 more
- CG1354: (embryonic stage 15, RNA in situ); (embryonic stage 13, RNA in situ); 2 more
- 5-HT7: (wandering third instar larval stage, in situ reporter) PMID:21674056
- CG8245: (embryonic stage 13, RNA in situ); (embryonic stage 15, RNA in situ); 2 more
- spir: (wandering third instar larval stage, in situ reporter)
- CG6225: (embryonic stage 14, RNA in situ); (embryonic stage 15, RNA in situ); 2 more
- CG12299: (embryonic stage 14, RNA in situ); (embryonic stage 15, RNA in situ); 2 more
- BubR1: (embryonic stage 13, RNA in situ); (embryonic stage 16, RNA in situ); 2 more
- CaMKII: (embryonic stage 15, RNA in situ); (second instar larval stage, RNA in situ) PMID:10403830; 4 more
- cg: (embryonic stage 15, RNA in situ); (embryonic stage 13, RNA in situ); 2 more
- Adf1: (larval stage, in situ reporter) PMID:23864680; (embryonic stage 15, RNA in situ); 3 more
- beat-Va: (embryonic stage 16, RNA in situ); (embryonic stage 15, RNA in situ); 2 more
- Npc2a: (embryonic stage 16, RNA in situ) PMID:17804599; (embryonic stage 17, RNA in situ) PMID:17804599; 3 more
- Syn: (embryonic stage 14, RNA in situ); (embryonic stage 15, RNA in situ); 2 more
- DAAM: (embryonic stage 16, RNA in situ); (embryonic stage 15, RNA in situ); 2 more
- scro: (embryonic stage 16, RNA in situ); (embryonic stage 14, RNA in situ); 2 more
- Imp: (embryonic stage 14, immunohistochemistry) PMID:19111951; (embryonic stage 16, immunohistochemistry) PMID:19111951; 1 more
- 5-HT1A: (third instar larval stage, in situ reporter) PMID:21818550
- CG42404: (wandering third instar larval stage, in situ reporter)
- Pburs: (pharate adult stage P11(i), RNA in situ) PMID:22593051; (pharate adult stage P11(ii), RNA in situ) PMID:22593051; 11 more
- SoxN: (embryonic stage 14, RNA in situ); (embryonic stage 15, RNA in situ); 2 more
- Fer3: (embryonic stage 15, RNA in situ); (embryonic stage 13, RNA in situ); 9 more
- Klp64D: (embryonic stage 13, RNA in situ) PMID:12381871
- Rbf: (embryonic stage 14, RNA in situ); (embryonic stage 16, RNA in situ); 2 more
- Su(var)3-7: (embryonic stage 15, RNA in situ); (embryonic stage 14, RNA in situ); 2 more
- Cap-D2: (embryonic stage 15, RNA in situ); (embryonic stage 13, RNA in situ); 2 more
- bon: (third instar larval stage, in situ reporter)
- CG3860: (embryonic stage 13, RNA in situ); (embryonic stage 15, RNA in situ); 2 more
- f-cup: (embryonic stage 16, RNA in situ); (embryonic stage 15, RNA in situ); 2 more
- CG15141 (uncharacterized protein): (embryonic stage 15, RNA in situ); (embryonic stage 16, RNA in situ); 2 more
- CG33298: (wandering third instar larval stage, in situ reporter)
- Rab30: (third instar larval stage, in situ reporter) PMID:22844416
- skd: (embryonic stage 16, RNA in situ); (embryonic stage 15, RNA in situ); 2 more
- Irk1: (third instar larval stage, RNA in situ) PMID:12128223
- chk: (embryonic stage 15, RNA in situ); (embryonic stage 13, RNA in situ); 2 more
- Cyp4g15: (embryonic stage 14, RNA in situ); (embryonic stage 15, RNA in situ); 2 more
- JhI-21: (third instar larval stage, in situ reporter) PMID:26805723; (third instar larval stage, immunohistochemistry) PMID:26805723
- bsk: (embryonic stage 15, RNA in situ); (embryonic stage 14, RNA in situ); 2 more
- Septin4: (embryonic stage 15, RNA in situ) PMID:18028112; (embryonic stage 15, RNA in situ); 5 more
- Rab3-GEF: (third instar larval stage, immunohistochemistry) PMID:27022630
- Dyb: (embryonic stage 16, RNA in situ) PMID:15161095
- inaE (inactivation no afterpotential E): (embryonic stage 14, RNA in situ); (embryonic stage 13, RNA in situ); 2 more
- Kr: (embryonic stage 15, RNA in situ); (embryonic stage 16, RNA in situ); 4 more
- Ets65A: (embryonic stage, RNA in situ) PMID:1577186; (embryonic stage 14, RNA in situ); 3 more
- CG43066: (embryonic stage 16, RNA in situ); (embryonic stage 14, RNA in situ); 2 more
- amn: (third instar larval stage, in situ reporter); (wandering third instar larval stage, in situ reporter) PMID:16182526
- Fas3: (embryonic stage 14, RNA in situ); (embryonic stage 16, RNA in situ); 2 more
- ena: (embryonic stage 13, RNA in situ); (embryonic stage 14, RNA in situ); 2 more
- Dlc90F: (embryonic stage 14, RNA in situ); (embryonic stage 15, RNA in situ); 2 more
- CG12236: (embryonic stage 13, RNA in situ); (embryonic stage 15, RNA in situ); 2 more
- alpha-Catr: (embryonic stage 14, RNA in situ); (embryonic stage 13, RNA in situ); 2 more
- Fak: (embryonic stage 13, immunohistochemistry) PMID:10585440
- Fur1: (embryonic stage 15, RNA in situ); (embryonic stage 14, RNA in situ); 2 more
- mtSSB: (larval stage, protein expression) PMID:1460464
- 14-3-3zeta: (embryonic stage, RNA in situ) PMID:1349290
- snRNP-U1-70K: (embryonic stage 15, RNA in situ); (embryonic stage 16, RNA in situ); 2 more
- Kpc1: (embryonic stage 13, RNA in situ); (embryonic stage 14, RNA in situ); 2 more
- EcR (Ecdysone receptor): (adult stage, immunohistochemistry) PMID:21507325
- sprt: (wandering third instar larval stage, in situ reporter)
- Rab40: (third instar larval stage, in situ reporter) PMID:22844416
- CanB: (embryonic stage 16, RNA in situ); (embryonic stage 15, RNA in situ); 2 more
- CG2747: (embryonic stage 13, RNA in situ); (embryonic stage 14, RNA in situ); 2 more
- Duba: (embryonic stage 13, RNA in situ); (embryonic stage 16, RNA in situ); 2 more
- dpa: (embryonic stage 13, RNA in situ); (embryonic stage 14, RNA in situ); 2 more
- wdn: (embryonic stage 13, RNA in situ); (embryonic stage 16, RNA in situ); 2 more
- Taldo: (third instar larval stage, immunohistochemistry) PMID:12459274
- yem: (embryonic stage 15, RNA in situ); (embryonic stage 14, RNA in situ); 2 more
- Tm1: (wandering third instar larval stage, in situ reporter)
- DppIII: (third instar larval stage, immunohistochemistry) PMID:16478478
- CG7379: (embryonic stage 13, RNA in situ); (embryonic stage 15, RNA in situ); 2 more
- TTLL4B (Tubulin tyrosine ligase-like 4B): (embryonic stage 13, RNA in situ); (embryonic stage 15, RNA in situ); 2 more
- Nf1: (third instar larval stage, immunohistochemistry) PMID:21949657
- hang: (embryonic stage 16, RNA in situ); (embryonic stage 15, RNA in situ); 2 more
- B-H1: (embryonic stage 14, RNA in situ); (embryonic stage 16, RNA in situ); 3 more
- Mob4: (embryonic stage 17, RNA in situ) PMID:20392941; (embryonic stage 14, RNA in situ) PMID:20392941; 7 more
- Tsp2A (Tetraspanin 2A): (embryonic stage 15, RNA in situ); (embryonic stage 13, RNA in situ); 2 more
- drongo: (embryonic stage 14, RNA in situ); (embryonic stage 15, RNA in situ); 2 more
- twit: (third instar larval stage, RNA in situ) PMID:20652954; (embryonic stage 15, RNA in situ); 4 more
- cmpy: (embryonic stage 15, RNA in situ); (embryonic stage 13, RNA in situ); 4 more
- repo: (embryonic stage 15, RNA in situ); (wandering third instar larval stage, in situ reporter) PMID:9584098; 3 more
- toy: (embryonic stage 13, RNA in situ) PMID:10198632; (embryonic stage 16, immunohistochemistry) PMID:19484263; 10 more
- kuk: (embryonic stage 15, RNA in situ); (embryonic stage 14, RNA in situ); 2 more
- pav: (embryonic stage 16, RNA in situ); (embryonic stage 14, RNA in situ); 2 more
- yin: (embryonic stage 16, RNA in situ); (embryonic stage 13, RNA in situ); 2 more
- Liprin-gamma: (embryonic stage 14, RNA in situ); (embryonic stage 15, RNA in situ); 2 more
- zf30C: (embryonic stage 15, RNA in situ); (embryonic stage 14, RNA in situ); 2 more
- fng: (embryonic stage 13, RNA in situ); (embryonic stage 15, RNA in situ); 2 more
- qsm: (embryonic stage 16, RNA in situ); (embryonic stage 13, RNA in situ); 2 more
- CG17568: (embryonic stage 15, RNA in situ); (embryonic stage 13, RNA in situ); 2 more
- Lis-1: (embryonic stage 14, RNA in situ); (embryonic stage 16, RNA in situ); 2 more
- chif (chiffon): (embryonic stage 15, RNA in situ); (embryonic stage 13, RNA in situ); 2 more
- ZAP3: (embryonic stage 15, RNA in situ); (embryonic stage 14, RNA in situ); 2 more
- PQBP1 (Poly-glutamine tract binding protein 1): (embryonic stage 15, RNA in situ); (embryonic stage 16, RNA in situ); 2 more
- Btk: (embryonic stage 16, RNA in situ); (embryonic stage 15, RNA in situ); 2 more
- Smn: (larval stage, immunohistochemistry) PMID:21490958
- mys: (embryonic stage 13, RNA in situ); (embryonic stage 14, RNA in situ); 2 more
- HmgD (High mobility group protein D): (embryonic stage 16, RNA in situ); (embryonic stage 14, RNA in situ); 2 more
- mlt: (embryonic stage 15, RNA in situ); (embryonic stage 16, RNA in situ); 2 more
- Sema1a: (embryonic stage 13, RNA in situ); (late third instar larval stage, immunohistochemistry) PMID:12436113; 3 more
- Xpac: (embryonic stage, immunohistochemistry) PMID:7673233
- milt: (embryonic stage 16, RNA in situ); (embryonic stage 13, RNA in situ); 2 more
- Scm (Sex comb on midleg): (embryonic stage 16, RNA in situ); (embryonic stage 15, RNA in situ); 2 more
- Med (Medea): (embryonic stage 15, RNA in situ); (embryonic stage 16, RNA in situ); 2 more
- Cpsf5 (Cleavage and polyadenylation specific factor 5): (embryonic stage 15, RNA in situ); (embryonic stage 14, RNA in situ); 2 more
- jumu: (embryonic stage 13, RNA in situ); (embryonic stage 14, immunohistochemistry) PMID:10887088; 9 more
- dan: (embryonic stage 14, immunohistochemistry) PMID:15162514; (embryonic stage 14, RNA in situ); 7 more
- Toll-6: (embryonic stage 13, RNA in situ); (embryonic stage 16, RNA in situ); 4 more
- Cdk1: (embryonic stage 15, RNA in situ); (embryonic stage 14, RNA in situ); 2 more
- wg: (embryonic stage 14, in situ reporter); (embryonic stage 12, in situ reporter); 8 more
- Dgk: (embryonic stage 16, RNA in situ); (embryonic stage 15, RNA in situ); 2 more
- Mitf: (embryonic stage 13, RNA in situ); (embryonic stage 14, RNA in situ); 2 more
- MESR4 (Misexpression suppressor of ras 4): (embryonic stage 16, RNA in situ); (embryonic stage 15, RNA in situ); 2 more

Further genes annotated to more specific terms (50):
- Ten-a (Tenascin accessory)
- loco (locomotion defects)
- grn (grain)
- sog (short gastrulation)
- sli (slit)
- beat-Ia (beaten path Ia)
- GlcAT-P (Glucuronyltransferase P)
- CenB1A (Centaurin beta 1A)
- bnb (bangles and beads)
- kay (kayak)
- Mmp1 (Matrix metalloproteinase 1)
- CG2310 (uncharacterized protein)
- TyrR (Tyramine receptor)
- unc-5 (unc-5)
- alphaTub67C (alpha-Tubulin at 67C)
- alphaTub84D (alpha-Tubulin at 84D)
- aos (argos)
- Cont (Contactin)
- Octbeta2R (Octopamine beta2 receptor)
- Psn (Presenilin)
- Con (Connectin)
- CG4829 (uncharacterized protein)
- Ect3 (Ectoderm-expressed 3)
- nrv1 (nervana 1)
- Cad74A (Cadherin 74A)
- Octbeta3R (Octopamine beta3 receptor)
- fz3 (frizzled 3)
- hebe (hebe)
- Unc-76 (Uncoordinated 76)
- Got1 (Glutamate oxaloacetate transaminase 1)
- mid (midline)
- Roc2 (Regulator of cullins 2)
- Ptp4E (Protein tyrosine phosphatase 4E)
- bero (belly roll)
- fkh (fork head)
- CG15117 (uncharacterized protein)
- anox (anorexia)
- sas (stranded at second)
- Jra (Jun-related antigen)
- TyrRII (Tyramine receptor II)
- fabp (fatty acid binding protein)
- bchs (blue cheese)
- side-VIII (sidestep VIII)
- pain (painless)
- nocte (no circadian temperature entrainment)
- Apc (APC-like)
- Mp (Multiplexin)
- knrl (knirps-like)
- H15 (H15)
- mfas (midline fasciclin)

Structure: larval ventral nerve cord
Region of the larval central nervous system posterior to the gnathal neuromeres (Clark et al., 2018; Eschbach and Zlatic, 2020; Miroschnikow et al., 2020). It consists of three thoracic neuromeres, eight abdominal neuromeres and a terminal plexus (Clark et al., 2018).
Identifier: FBbt:00001102
Synonyms: larval ventral ganglion; vnc
Parent terms: is a ventral nerve cord; is a ganglion; is a ventral ectoderm derivative; part of larval central nervous system
Child terms with annotated genes: larval ventral nerve cord commissure (20); larval channel glial cell (25); larval A-subperineurial glial cell (14); medial dorsal subperineurial glial cell (12); dorsal lateral subperineurial glial cell (12); ventral lateral subperineurial glial cell (13); lateral ventral subperineurial glial cell (11); medial ventral subperineurial glial cell (11); medial lateral subperineurial glial cell (2); larval fpCC neuron (1); RP neuron (51); EG neuron (1); larval segmental nerve root (9); larval intersegmental nerve root (27); ventral nerve cord synaptic neuropil subdomain (4); larval VNC neuropil glial cell (96); larval abdominal neuromere (23); larval thoracic neuromere (12); period-positive median segmental interneuron (1); cell body rind of larval ventral nerve cord (23); embryonic/larval midline of ventral nerve cord (2)
